Gene set: spondyloarthropathy
Species: Homo sapiens
Database: Harmonizome dataset GeneRIF Biological Term Annotations
Description: Heterogeneous group of arthritic diseases sharing clinical and radiologic features. They are associated with the HLA-B27 ANTIGEN and some with a triggering infection. Most involve the axial joints in the SPINE, particularly the SACROILIAC JOINT, but can also involve asymmetric peripheral joints. Subsets include ANKYLOSING SPONDYLITIS; REACTIVE ARTHRITIS; PSORIATIC ARTHRITIS; and others. (Experimental Factor Ontology, EFO_0000706)
Set type: biological term
Association: gene-biological term associations from literature-supported statements describing functions of genes
Measurement: association by literature curation

Genes (16):
HLA-B, IL6, IL1B, FAS, MMP3, IL20, IL12B, SPARC, NLRP2, IL21, IL24, ICOS, CCL2, IL17A, SLPI, MEFV
